F10 (Homo sapiens): relations recorded in curated interaction databases

F10 interacts with APOC3 (BioGRID) [PMID 24981860]; APOH (HPRD) [PMID 8460120]; BTNL2 (BioGRID) [PMID 33961781]; CHAMP1 (IntAct/BioGRID) [PMID 24981860]; DNAJB9 (BioGRID) [PMID 33961781]; F2 (BioGRID) [PMID 24981860, 35114109]; F3 (HPRD) [PMID 8702971]; F5 (BioGRID/HPRD) [PMID 2303476]; F7 (BioGRID/HPRD) [PMID 11560488]; F8 (BioGRID/HPRD) [PMID 10521497, 12426309]; GAD2 (HPRD) [PMID 14576464]; GGCX (HPRD) [PMID 9538022]; H1-2 (IntAct/HPRD) [PMID 16169070]; HNF4A (BIND) [PMID 14988562]; IKBKG (IntAct) [PMID 30561431]; LY86 (BioGRID) [PMID 33961781]; MGST3 (IntAct/HPRD) [PMID 16169070]; NBPF19 (BioGRID) [PMID 32296183]; NOTCH2NLA (BioGRID) [PMID 32296183]; NOTCH2NLC (IntAct) [PMID 32296183]; PIK3CA (IntAct) [PMID 34591642]; PIP4P1 (BioGRID) [PMID 33961781]; PIP4P2 (BioGRID) [PMID 33961781]; PLAT (BioGRID/HPRD) [PMID 11371191]; PLG (BioGRID/HPRD) [PMID 11371191].
F10 interacts with PRKAB1 (IntAct/BioGRID/HPRD) [PMID 16169070]; PROS1 (HPRD) [PMID 8146182]; PRSS1 (BIND); SDF2L1 (BioGRID) [PMID 33961781]; SERPINA10 (IntAct/HPRD) [PMID 9689066, 20427285]; SERPINA5 (HPRD) [PMID 2551064]; SERPINB6 (HPRD) [PMID 8136380]; SERPINB8 (BioGRID/HPRD) [PMID 9402754]; SFTPC (BioGRID) [PMID 33961781]; TAB1 (BioGRID) [PMID 33961781]; TFPI (BioGRID/HPRD) [PMID 3422166, 12787023]; TMEM106A (BioGRID) [PMID 33961781]; UBQLN2 (IntAct/BioGRID) [PMID 32296183]; VEGFD (BioGRID) [PMID 33961781]; ZRANB1 (BioGRID) [PMID 35944360].
F10 is in a complex with F3 (CORUM) [PMID 7662667, 12787023]; F7 (CORUM) [PMID 7662667, 12787023]; TFPI (CORUM) [PMID 7662667, 12787023].